Gene list: hsa-miR-3133
Species: Homo sapiens
Database: Harmonizome dataset TargetScan Predicted Nonconserved microRNA Targets
Link: http://www.targetscan.org/cgi-bin/targetscan/vert_70/targetscan.cgi?mirg=hsa-miR-3133
Set type: microRNA
Association: target gene-microRNA associations predicted using nonconserved miRNA seed sequences
Measurement: association by computational motif search

Genes (873):
SLC25A32 ATL3 PPIC ATG4C KIAA1143 CD44 CEP57 GRPEL2 ERI2 TAPT1 ANLN SLC35D1 TRAM1L1 EIF2S1 KRTAP4-8 TAFA2 TFDP1 DNMBP GPR63 SAXO2 NIPA2 AGK ATP6AP2 NR2C1 FLI1
DACH1 PCDHB4 ZNF468 KERA RBMXL1 RGS13 TMEM63B KRTAP4-11 CAMK2A LONRF2 GNGT1 SLFN13 IFNA8 TAF7L CYB5R4 B3GALNT2 EEF1E1 KCNJ6 IKBIP TEX30 GLT8D2 FKBP5 HMGB2 RNF182 IMPG1
BEND7 ARMC2 MYEF2 SLC2A2 MCU FMO2 MRPL9 CDCA8 RFC5 KRT10 FMO3 SHISA2 ASB11 FCHO1 FRMD6 WDR45B NRF1 FKBP14 ZNF660 EIF3M PEX5L CBR1 P2RY14 BMP8A ACTR3
MBOAT1 KHSRP OPRM1 RAG2 ARMC1 RAD51AP1 ITGA4 TRAPPC10 MBD3L2 OPRK1 MBD3L5 MBD3L4 EYS ASPN FOXJ2 SCRN3 KCTD8 EDNRB TIA1 SCEL ZNF367 DMGDH AKAIN1 TNFSF10 PRRC1
MBD3L3 ABCB10 SEPTIN11 RBM44 LRRC7 NET1 ZNF680 PDCD1LG2 RB1CC1 HMGA2 CSTF2T TFEC CNOT11 DERA FILIP1 SCN7A CEMIP2 FGF7 DPY19L3 MARVELD3 TMEM87B SOCS6 CMPK1 OR11A1 ZIC3
KBTBD7 ZNF292 ERCC6L2 SLC19A4P CYBRD1 GABRG1 ADH5 PCDH7 CRELD2 S100A10 GPATCH11 SYT14 ACBD7 MAFA ADAM7 TXLNB JUNB MERTK CELF2 CILP ORC5 CNKSR1 JAG1 NAA16 IL17D
ASB15 ZFP2 RP2 FLVCR1 RGPD5 TCEAL8 PRKCI TXNDC16 ZNF280D MAGEB4 DENND1B BID KIAA1210 SLK PIK3CD GPR143 SAMD3 S1PR5 CHML SMC6 ITIH5 SUMO2 PEPD LYRM9 ZNF24
ZNF566 TES TRIM52 GEMIN2 RGPD6 TARP LAMA2 ERLIN1 TRIM49 TRIM49C RAB41 UPF1 ZMYM4 SNRPE GSTCD RNF113A PIAS3 SUCO EFNA1 ZFYVE16 RIOK1 MAP3K4 DLG3 POLI TBXAS1
WWC3 INSIG1 PLA2G4A NQO1 CANT1 TCEAL4 ZNF518A SLCO1C1 PREPL MEST MSL2 BRINP2 PIP4P2 CLIP4 NELL2 PARP9 FGD5 MED23 KIAA1586 POLR1G TRMT1L RAPGEF6 AP3B1 NLGN4Y ARL5B
ZNF273 VWA3B TMEM200A PEX12 DIAPH3 SUCLA2 SCN1A LINC03122 UBQLN2 RAB10 CYP51A1 FKBP1A SCP2 TYW1 AMIGO2 SEPTIN8 SUMO4 CSGALNACT2 TSEN2 ABCC1 CSN1S1 ZNF571 TIMM29 TACSTD2 CD46
CYP3A5 KRABD5 CBLN2 LIN9 POU3F2 CASD1 NEIL3 OXR1 RPL7L1 CLUL1 CCL3L1 NUDT21 HSBP1 DNAL4 PCID2 ABCD3 GRSF1 DYNC1I2 OOSP2 PPP2CA GHITM SGSH POLK LOC730159 SNCA
FERMT3 CNRIP1 TSKU CHMP2B SCML2 SIK3 NAA15 RBAK-RBAKDN KDM4D POLR3F GCLC CKAP4 VAMP4 CCDC152 SIKE1 SS18 PNISR CRLS1 PLRG1 KRCC1 NRAS CCL3L3 MAT2B ZNF783 TMEFF1
DNAJC6 GNAI1 MSANTD3-TMEFF1 S100PBP NAPB TAF7 CALML4 RIMOC1 GPN3 PRDM6 DOK7 CCSER1 YME1L1 RSPO2 KDM6B PLAAT5 LAMC1 HERC3 GET1 PID1 MED26 SOX7 TTN BMP3 ZNF527
SLC25A29 PCMTD2 C3orf52 CCDC71L CDK1 PERP NETO1 HLCS RNPEP DGKE RFXAP CENPF RLN2 THEMIS EXO5 TENT5D METTL6 TOP2A ACADM NCEH1 TASOR TCP11L1 UEVLD ARHGAP17 IFNA2
CT45A3 ZNF277 SYNCRIP INSL5 LRRC19 DKKL1 TEX35 LMNB2 RGS5 XBP1 NEK7 HSD17B11 SLC18A2 CT45A6 C22orf39 CT45A1 ANKRD55 ATRX FTH1 FUBP3 CCDC14 GRK3 MAGEA9 HAUS1 CETN3
PCDHB13 ZNF286A MACF1 ASPH MYADM ALPK1 PTPRK MAGEA9B ZNF671 MYO1B NRDE2 LYSMD3 NKTR GZMK TMEM38B SLAMF6 UBE2NL POLR2M CCDC50 DHX40 SAMD13 CTH IL1R1 HS3ST5 TMEM218
HLA-DOA TMEM51 RBKS BTF3 PCBD2 PAIP1 PDE8B UCHL5 RRN3 RYBP TMEM267 PXK ERGIC1 CT45A2 UST ZNF398 PDE7B DNAH5 PDE11A NHS GCOM1 CCDC117 ERCC4 SYNE4 SYF2
CCDC172 ESX1 PDGFA PJA1 UHRF1 SMARCAD1 OBI1 SGK1 ACP3 RAB12 UBXN8 DNAJB14 SPRTN VEZT ITPRID2 CGNL1 HNRNPR ZNF320 METTL2B ARHGAP28 PPTC7 EPB41L4B GPLD1 CREG1 B3GALT1
EP400 FHIP2A ARG2 AREL1 SCARB2 WDR41 ZDHHC6 TACC3 GLRA3 KIAA2013 TERB2 LPAR5 METTL2A WDFY1 CHIC1 VDAC2 BIVM UTRN SAP30 PLS1 RIOK3 MEAF6 CRIPTO KCNH2 HRG
SPON1 ZNF268 DCLRE1B NELFA ARHGEF2 NAP1L2 OR7D2 ARID1B DNAH6 ZNF250 MSI2 OPCML CRKL ATL1 OTUD4 PSME4 ACER2 LARP1B CTSC RCOR3 TYMS VANGL1 CETN2 TCP10L2 HAUS2
ZNF700 GRIA1 PELI1 SOWAHD CCDC83 PLEKHG7 OXGR1 SELENOF STAT2 PON2 USP25 RCAN1 KLHL4 CADM1 GRIK1 LRRC8B KIF11 ZNF317 CT45A5 SPIRE1 ARG1 STMN2 RALGAPA1 PIAS2 EPB41L4A
ZNF14 FRS2 GAD1 AHI1 ZNF280B FIGN NDC1 SLCO1A2 CDC50A FLRT3 MPP7 STK31 LSM6 RBM22 LATS2 SORL1 RAI14 MAPK1IP1L WDR37 ARFGAP1 BIRC2 COG6 PHTF2 COX17 MEAK7
MARCKS SEC24D HS6ST3 CHSY1 TMCC3 FARP1 HTATSF1 DYM RFK PHF13 ADGRG1 WNK3 MYO3A ANKRD46 DUOX1 RFESD HTR1D DLGAP2 TPGS2 S100B FCHSD2 GOLGA4 CD300LG TC2N RIMS1
SLC35D3 STUM COMT MAGEH1 MAGI1 SLC2A3 FBH1 ZNF623 URI1 SEC23IP CYB5B PTPN20 EPB41L2 ZNF595 LURAP1L DCPH1 SH3BP5 GLRA2 DLAT GRIA3 MACROH2A1 CPE PIBF1 PCDHB9 ACAP2
ZNF286B C10orf90 TMTC3 LRATD2 CMYA5 DNAJC25-GNG10 GNG10 RPGR ERAP1 CD164 DNAJC21 UBE2V2 POF1B STEAP2 COX15 DGAT2 HBS1L RET HNRNPA3 MICU3 NLK SRD5A1 SOX30 RBSN RECK
PPP6R3 AHNAK FCHO2 MPPED2 E2F3 TNFSF11 TUBA3C NMD3 FBXL5 SPCS1 MAML3 TOMM34 HOMEZ FERMT1 PDCD11 ARFGEF2 ARL13B ARL3 C12orf76 HAPLN4 WDHD1 TTC3 MTUS1 SNX20 ZBTB14
RIOX1 RDX CR1 GFPT1 TBX3 PLEKHM3 NECAP1 TMEM14C F3 FMNL2 PAPSS2 RSRC2 RIN2 ZCCHC4 TSPAN12 HSD17B12 MMAA WTAP ZNF112 PAWR IQCH ZEB2 CRBN CD300LD-AS1 CCDC89
NODAL ERAP2 STAT4 PHF21A STAT1 MPV17L ARL6IP6 GARIN4 TANK CHP1 TIPARP OR2H1 FAM199X MAB21L3 EFCAB13 SSR3 DNAL1 BAZ1A CEP78 ST6GALNAC3 COG5 EPB41L5 GOLGA6L10 JKAMP CFAP91
GMNN NLGN1 TPTE PRDM1 LAMP2 PPAT MED31 NMUR1 BLOC1S6 LIN28B ZNF169 CAMSAP2 ACSS1 MRC1 HACD3 CTSO LPAR3 IDS FAM81A EIF2AK3 TP53INP1 C1orf105 PATE2 CGA GOT1
PCSK1 PARD6G SLC38A4 RHD GLRX EIF1AX RGS7BP ARHGAP31 ASAP1 PHF8 CLTA RASGRP3 LSM14A LRRC27 TRIM55 FRZB CIP2A YIPF6 TM7SF3 VTA1 PGAP4 TMT1A IFNAR2 SEZ6L SEPTIN6
HOOK3 ST13 NYAP2 TMEM161B CAPZA2 ECHDC1 FCRLA SMIM17 MRM3 TMEM182 ELOVL2 SAE1 ANKRD50 BICD2 AKR1D1 ZNF776 GALP SNRNP200 SYT16 EEA1 PLEKHA3 ZNRF2 RPRD2 NOTCH4 QPCTL
TRIM37 ASB7 OGA AQP4 RAB38 NIN LRRC8D PAICS SDHC TLL2 PCNX1 LGI1 SGSM1 ZSCAN16 BCL6B RCOR1 SPRED1 C7 FBXO38 GNA14 CAPN7 LITAF OAT MAP4K5 CLDN16
CHRDL1 TMPO UBE2T FOXP2 UBA6 DLGAP1 APEX1 P4HA1 BRD3 KIF3B WDR7 AKAP6 SEC14L1 TOB1 JARID2 DPP9-AS1 GCNT1 CDCP1 ACTA2 MYH4 C4orf46 KCTD9 TDRP ESYT3 PPP1R15B
LIAT1 THAP1 TCAF2 ODAM ZNF599 PAK3 ALDH1L2 ZNF22-AS1 PRSS16 SELENOS ARHGAP21 AKAP9 UMPS HHLA2 TRIM36 LRRTM4 KLF9 LHFPL2 GRB10 SP6 AMMECR1L FER1L5 CFAP77 RBM20 TRIP13
GPHRB COPA GLDN SNRPD1 EPHB1 MMP8 CTNND1 ZNF605 COL22A1 NR2E1 GOLIM4 MYLIP CHST14 ESM1 TPTE2 VAV2 SLC37A2 TRNT1 POLD3 ERO1A PTCHD4 ESRP2 GCA
